# thyroid crisis

Organism: Homo sapiens
Source: Harmonizome dataset DISEASES Text-mining Gene-Disease Association Evidence Scores
Set type: disease
Association: gene-disease associations from automated text-mining of biomedical literature
Measurement: association by text-mining

Genes (8):
- CTSH (cathepsin H)
- CR1 (complement C3b/C4b receptor 1 (Knops blood group))
- POMC (proopiomelanocortin)
- PTH (parathyroid hormone)
- TG (thyroglobulin)
- GOT1 (glutamic-oxaloacetic transaminase 1)
- F8 (coagulation factor VIII)
- GOT2 (glutamic-oxaloacetic transaminase 2)
